PICEATANNOL
Homo sapiens, Probes & Drugs

Targets (38):
- ADAMTS4 (ADAM metallopeptidase with thrombospondin type 1 motif 4): biochemical pActivity 5.57
- ADAMTS5 (ADAM metallopeptidase with thrombospondin type 1 motif 5): biochemical pActivity 5.93
- ALDH1A1 (aldehyde dehydrogenase 1 family member A1): biochemical pActivity 4.78
- ALOX12 (arachidonate 12-lipoxygenase, 12S type): biochemical pActivity 5.35
- ALOX5 (arachidonate 5-lipoxygenase): biochemical pActivity 6.18; cellular pActivity 6.62
- ARG1 (arginase 1): biochemical pActivity 4.36
- BLM (BLM RecQ like helicase): biochemical pActivity 4.6
- CDPK: biochemical pActivity 4.72
- DYRK1A (dual specificity tyrosine phosphorylation regulated kinase 1A): biochemical pActivity 5.12
- FBXO3 (F-box protein 3): biochemical pActivity 4.8
- FFP: biochemical pActivity 4.35
- GFER (growth factor, augmenter of liver regeneration): biochemical pActivity 6.16
- GLO1 (glyoxalase I): cellular pActivity 6.12
- GMNN (geminin DNA replication inhibitor): biochemical pActivity 5.5
- HDAC6 (histone deacetylase 6): biochemical pActivity 6.05
- HPGD (15-hydroxyprostaglandin dehydrogenase): biochemical pActivity 5.03
- KDM4E (lysine demethylase 4E): biochemical pActivity 4.65
- KMT2A (lysine methyltransferase 2A): biochemical pActivity 4.97
- L3MBTL1 (L3MBTL histone methyl-lysine binding protein 1): biochemical pActivity 4.5
- LCK (LCK proto-oncogene, Src family tyrosine kinase): biochemical pActivity 4.18
- LMNA (lamin A/C): biochemical pActivity 6.05
- MAPT (microtubule associated protein tau): biochemical pActivity 5.12
- MEN1 (menin 1): biochemical pActivity 4.97
- MMP12 (matrix metallopeptidase 12): biochemical pActivity 5.25
- MMP2 (matrix metallopeptidase 2): biochemical pActivity 4.98
- MMP8 (matrix metallopeptidase 8): biochemical pActivity 5.06
- MMP9 (matrix metallopeptidase 9): biochemical pActivity 5.32
- MTOR (mechanistic target of rapamycin kinase): cellular pActivity 4.63
- MYLK (myosin light chain kinase): biochemical pActivity 4.92
- NPC1 (NPC intracellular cholesterol transporter 1): biochemical pActivity 5.19
- PMP22 (peripheral myelin protein 22): biochemical pActivity 4.52
- POLB (DNA polymerase beta): biochemical pActivity 5.1
- SMN1 (survival of motor neuron 1, telomeric): biochemical pActivity 4.6
- SYK (spleen associated tyrosine kinase): biochemical pActivity 5.0; cellular pActivity 4.6
- TDP1 (tyrosyl-DNA phosphodiesterase 1): biochemical pActivity 5.55
- TGR: biochemical pActivity 4.65
- THRB (thyroid hormone receptor beta): biochemical pActivity 4.22
- TTR (transthyretin): biochemical pActivity 5.68
